TRAPP complex
Saccharomyces cerevisiae S288C, Gene Ontology annotations

A large complex that acts as a tethering factor involved in transporting vesicles from the ER through the Golgi to the plasma membrane. A TRAPP (transport protein particle) complex has a core set of proteins which are joined by specific subunits depending on the cellular component where a given TRAPP complex is active.

Identifier: GO:0030008
Synonyms: transport protein particle; transport protein particle complex
Parent terms: is a vesicle tethering complex; is a intracellular protein-containing complex
Child terms with annotated genes: TRAPPI protein complex (6); TRAPPII protein complex (10); TRAPPIII protein complex (7)
Aspect: cellular component
Evidence codes: IBA biological aspect of ancestor; IEA electronic annotation

Genes annotated directly (5):
- TRS31 (TRAPP subunit TRS31): part of, IEA
- BET5 (TRAPP subunit BET5): part of, IEA
- TRS33 (Trs33p): part of, IBA
- TRS23 (TRAPP subunit TRS23): part of, IEA; IBA
- BET3 (TRAPP complex core subunit BET3): part of, IEA; IBA

Further genes annotated to more specific terms (6):
- TRS130 (transport protein particle complex II subunit TRS130)
- TRS65 (Trs65p)
- TRS20 (TRAPP subunit TRS20)
- TRS85 (Trs85p)
- TCA17 (Tca17p)
- TRS120 (TRAPPII-specific subunit TRS120)
